# transcription corepressor activity (GO:0003714)

Organism: Rattus norvegicus
Source: miEAA, GO Annotations indirect mature

microRNAs (14):
- rno-miR-29b-3p
- rno-miR-93-5p
- rno-miR-141-3p
- rno-miR-132-3p
- rno-miR-322-5p
- rno-miR-18a-5p
- rno-miR-140-5p
- rno-miR-200a-3p
- rno-miR-138-5p
- rno-miR-16-5p
- rno-miR-9a-5p
- rno-let-7d-3p
- rno-miR-34a-5p
- rno-miR-26b-5p
